site-specific DNA-methyltransferase (adenine-specific) activity
Escherichia coli K-12, Gene Ontology annotations

Catalysis of the reaction: S-adenosyl-L-methionine + DNA adenine = S-adenosyl-L-homocysteine + DNA 6-methylaminopurine.

Identifier: GO:0009007
Parent terms: is a S-adenosylmethionine-dependent methyltransferase activity; is a DNA-methyltransferase activity
Aspect: molecular function
Evidence codes: EXP inferred from experiment; IBA biological aspect of ancestor; IDA direct assay; IEA electronic annotation

Genes annotated directly (4):
- dam (DNA adenine methyltransferase): enables, IDA PMID:368070; IDA PMID:7037767; IEA; IBA
- hsdM (type I restriction enzyme EcoKI methylase subunit): enables, EXP PMID:8514761; IEA
- yfdM (putative methyltransferase YfdM): enables, IEA
- yhdJ (DNA adenine methyltransferase): enables, IDA PMID:17400740; IEA; IBA

Complexes and other annotated entities (1):
- Type I restriction-modification EcoKI complex: enables, IDA PMID:9033396
